Organism: Sus scrofa
Source: Gene Ontology annotations
Aspect: molecular function
Evidence codes: IBA biological aspect of ancestor; IEA electronic annotation; ISS sequence or structural similarity

Genes annotated directly (5):
- SLC25A5 (solute carrier family 25 member 5): enables, IEA; IBA
- SLC25A6 (solute carrier family 25 member 6): enables, IEA; ISS; IBA
- SLC25A4 (solute carrier family 25 member 4): enables, IEA; IBA
- SLC25A31 (solute carrier family 25 member 31): enables, IEA; IBA
- SLC35B1 (solute carrier family 35 member B1): enables, IEA

GO term: ATP:ADP antiporter activity
Catalysis of the reaction: ATP(out) + ADP(in) = ATP(in) + ADP(out).
Identifier: GO:0005471
Synonyms: adenine nucleotide translocase; ADP/ATP carrier protein; ADP/ATP translocase; ATP/ADP exchange; ATP/ADP exchanger
Parent terms: is a ATP transmembrane transporter activity; is a ADP transmembrane transporter activity; is a antiporter activity
